Nomascus concolor: curated Gene Ontology annotations
Source: UniProt-GOA
Evidence codes: ISS sequence or structural similarity

calcium-mediated signaling (biological process, GO:0019722)
- DEFB1 (Beta-defensin 1): involved in, ISS

defense response to Gram-negative bacterium (biological process, GO:0050829)
- DEFB1: involved in, ISS

defense response to Gram-positive bacterium (biological process, GO:0050830)
- DEFB1: involved in, ISS

negative regulation of DNA-templated transcription (biological process, GO:0045892)
- TWIST1 (Twist-related protein 1): involved in, ISS

neutrophil activation (biological process, GO:0042119)
- CAMP (Cathelicidin antimicrobial peptide): involved in, ISS

positive regulation of flagellated sperm motility involved in capacitation (biological process, GO:0060474)
- DEFB1: involved in, ISS

CCR6 chemokine receptor binding (molecular function, GO:0031731)
- DEFB1: enables, ISS

identical protein binding (molecular function, GO:0042802)
- DEFB1: enables, ISS

cell surface (cellular component, GO:0009986)
- MBL2 (Mannose-binding protein C): located in, ISS

extracellular region (cellular component, GO:0005576)
- MBL2: located in, ISS
- CAMP: located in, ISS
- DEFB1: located in, ISS

membrane (cellular component, GO:0016020)
- DEFB1: located in, ISS

membrane raft (cellular component, GO:0045121)
- CD209 (CD209 antigen): located in, ISS

microvesicle (cellular component, GO:1990742)
- DEFB1: located in, ISS

plasma membrane (cellular component, GO:0005886)
- MC1R (Melanocyte-stimulating hormone receptor): located in, ISS

sperm midpiece (cellular component, GO:0097225)
- DEFB1: located in, ISS

symbiont cell surface (cellular component, GO:0106139)
- MBL2: is active in, ISS

vesicle (cellular component, GO:0031982)
- CAMP: located in, ISS
